# tRNA binding (GO:0000049)

Organism: Rattus norvegicus
Source: miEAA, GO Annotations indirect mature

microRNAs (1):
- rno-miR-132-5p
